# MP_DECREASED_SPLENOCYTE_NUMBER

Organism: Mus musculus
Source: MSigDB 2026.2.Mm, Mammalian Phenotype Ontology

reduction in the expected number of cells of the spleen

Members (28):
- Flt3 (FMS-like tyrosine kinase 3)
- Fos (Fos proto-oncogene, AP-1 transcription factor subunit)
- Themis (thymocyte selection associated)
- Pole3 (polymerase (DNA directed), epsilon 3 (p17 subunit))
- Apc (APC, WNT signaling pathway regulator)
- Stat5b (signal transducer and activator of transcription 5B)
- Dclre1c (DNA cross-link repair 1C)
- Ikzf1 (IKAROS family zinc finger 1)
- Cd34 (CD34 antigen)
- Asah1 (N-acylsphingosine amidohydrolase 1)
- Stat5a (signal transducer and activator of transcription 5A)
- Paxx (non-homologous end joining factor)
- Atm (ataxia telangiectasia mutated)
- Usp28 (ubiquitin specific peptidase 28)
- Twsg1 (twisted gastrulation BMP signaling modulator 1)
- Lepr (leptin receptor)
- Btk (Bruton agammaglobulinemia tyrosine kinase)
- Lig4 (ligase IV, DNA, ATP-dependent)
- Patz1 (POZ (BTB) and AT hook containing zinc finger 1)
- Rnf8 (ring finger protein 8)
- Lep (leptin)
- Blnk (B cell linker)
- Mtor (mechanistic target of rapamycin kinase)
- Zeb1 (zinc finger E-box binding homeobox 1)
- Akap13 (A kinase anchor protein 13)
- Rftn1 (raftlin lipid raft linker 1)
- Prkdc (protein kinase, DNA activated, catalytic polypeptide)
- Zfp36l2 (zinc finger protein 36, C3H type-like 2)

Exact source: MP:0009339
